GO0043551 regulation of phosphatidylinositol 3 kinase activity
Rattus norvegicus, miEAA, miRWalk GO mature

microRNAs (1):
- rno-miR-146a-5p
